perinuclear endoplasmic reticulum membrane
Bos taurus, Gene Ontology annotations

The membrane of the perinuclear endoplasmic reticulum, which is the portion of endoplasmic reticulum, the intracellular network of tubules and cisternae, that occurs near the nucleus.

Identifier: GO:1990578
Synonyms: perinuclear ER membrane
Parent terms: is a organelle membrane; part of endoplasmic reticulum membrane; part of perinuclear endoplasmic reticulum
Aspect: cellular component
Evidence codes: IEA electronic annotation; ISS sequence or structural similarity

Genes annotated directly (2):
- DGAT2 (diacylglycerol O-acyltransferase 2): located in, ISS
- LOC618076 (2-acylglycerol O-acyltransferase 3): located in, IEA
